# multiple epiphyseal dysplasia 3

Organism: Rattus norvegicus
Source: Rat Genome Database disease ontology annotations
Evidence codes: ISO sequence orthology

A multiple epiphyseal dysplasia due to collagen 9 anomaly that has material basis in heterozygous mutation in the COL9A3 gene on chromosome 20q13.

Genes annotated directly (1):
- Col9a3 (collagen type IX alpha 3 chain): ISO from CTD; ISO from OMIM; ISO from ClinVar PMID:10655510

Identifier: DOID:0070304
Synonyms: EDM3; multiple epiphyseal dysplasia 3 with or without myopathy
Parent terms: is a autosomal dominant disease; is a multiple epiphyseal dysplasia due to collagen 9 anomaly
